# PAX6 (paired box 6)

Organism: Homo sapiens
Source: ChEA3, ReMap ChIP-seq library
Content: genes near the strongest ChIP-seq peaks of the factor, merged over experiments

Putative targets (1445):
NEAT1 DHRS3 MIR612 LINC01833 SIX3-AS1 SIX3 KRT7-AS KRT86 MT-TG MT-ND3 MT-TR MT-ND4L MT-ND4 MT-CO3 MT-TH MT-TS2 MT-TL2 MT-ND5 MT-ATP6 MT-ATP8 MT-TK MT-CO2 MT-TD MT-TS1 MT-CO1
MT-TY MT-TC MT-TN MT-TA MT-TW MT-ND2 MT-TM MT-TQ MT-TI MT-ND1 MT-TL1 MT-ND6 MT-TE MT-CYB H2BC8 H2AC8 MT-RNR2 MT-TV MT-TT TPM1-AS MT-TP H4C5 MT-RNR1 MT-TF CBX3
HNRNPA2B1 POU4F1 CCDC85B H2AC4 H3C2 VIM-AS1 H1-5 H3C11 LIF LIF-AS1 H3C6 H4C13 FIBP H2BC7 H2AC7 H2AC16 VIM H3C4 TPM1 KRT7 H2BC3 LINC01551 H3C3 FOXG1 TRNP1
FOXG1-AS1 ANXA2 H4C2 FOSL1 PANCR H1-3 NUBP2 SP9 MIR6730 SIM1 PLEKHG6 H4C4 PITX2 RNU6-26P DALRD3 IMPDH2 CTSW H4C6 EME2 MIR191 MRPS34 NDUFAF3 MIR425 TENT5B HNRNPA1
CBX5 NME3 PGAM2 H4C1 LINC01465 MIRLET7I POLR2L TSPAN4 TNFRSF1A H3C1 AADACL4 H4C7 ZIC1 MIR21 LINC02282 H1-2 DLX1 ZIC4-AS1 H2AC15 H2BC15 CD151 ZIC4 EFEMP2 MIR324 H3C7
H3C12 RPL37A H2AC17 MIR6838 H2BC17 MIR29B1 MALAT1 H2BC9 DLG4 MIR29A RPL9 LIAS RN7SL391P LINC01305 SNORA31 H1-1 MIR6805 RPL31 GAS5-AS1 H4C12 DLGAP1-AS2 RNU6-450P ACADVL SNORA73B MELTF
PLAU SNORA73A SPSB3 RPL28 TPT1-AS1 TPT1 NABP1 DVL2 LINC00973 SNHG3 RCC1 ZNF513 TMEM238 CRACR2B IGFALS WDR6 ZBTB37 SNORA57 CSKMT C11orf68 C11orf98 RNU7-26P DRAP1 SNORA27 SNORD102
HAND2-AS1 GAS5 UBE2S MEF2C-AS2 HAND2 ISL1 H4C11 IFITM10 UQCC3 MIR9-2 EEF1A1 SNX17 EIF2B4 DLGAP1-AS1 CFL1 DLX2 DLX2-DT RPL21 LINC02340 PHF23 LINC01303 NFE2 COPZ1 ACTG1 LBHD1
MYL6 IPO4 H2BC6 CIRBP H3C8 POLM MIR6837 FSCN2 PNN CLDN6 THOC6 LRRC24 INTS5 OSM MIDN H2BC10 SLC7A6OS PRMT7 HCFC1R1 RPS23 PNPLA2 GABARAP SETD5 ATP6AP1L REC8
TOR3A SIX5 SNHG1 SNORD25 SLC3A2 H2AC14 H2BC14 SNORD14E SNORD26 SNORD27 SNORD28 SNORD30 SNORD22 TNFRSF12A SLC4A10 SERPINE1 MUS81 TSLIG3C RPS11 ID1 TNFRSF6B RNU6ATAC18P HMGA1 THUMPD3-AS1 SNORD14D
C8orf82 TM4SF1-AS1 SNORD14C TM4SF1 RPLP1 C10orf55 EIF1 SNORD35A IRF2BP2 SNORD35B MYL6B SNORD34 MIR6835 DM1-AS SNORD33 MIR3193 SIL1 MATR3 NRN1 RASL11A SNORD32A H3C10 RSRC1 MIR6743 TRAPPC6B
PPP1R3C SHOX2 TM9SF1 FOXB1 MZF1-AS1 UBE2M TBR1 DRAIC CIRBP-AS1 MIR4444-1 GEM TMEM190 SNORD12 HNRNPA3 SNORD12B ZNF608 CHMP2A MIR150 RPL13A LRRC14 H2AC13 HSPA8 RN7SL15P DUSP6 RECQL4
SNORD12C RIC8A UBXN1 GANAB BET1L H2BC13 TAX1BP3 EMC6 RN7SKP143 RPS24 ZNFX1 JMJD8 ZFAS1 RN7SKP198 WDR24 BEST4 PLK3 ZBED5-AS1 MIR221 RPS14 LINC00592 MIR222 TFAP2A-AS1 RNU6-384P LINC02874
TBX20 CDH17 ZBED5 SCYL1 ATP5F1B CTSD GATA3-AS1 GATA3 SNORA52 MIR6807 CLDN9 SNORD59A SMIM29 PLK2 GTF3C2 TM4SF18 CLHC1 HM13-AS1 SNORA74A H2BC5 MIR9-2HG DMPK GPRC5A FAM174C SNORD38A
ATP5F1D LINC02205 TRABD2A ANXA1 RPS27A IRF9 DYNLT4 GADD45A TMSB10 SPRED3 WDR74 RNU2-2 SNORD46 PIDD1 SLC38A2 RPLP2 DBN1 RNA5SP195 GGN SNORD55 H1-4 FTL SNORA24 BTBD19 HNRNPUL1
RN7SL809P DBNL SNHG8 PCF11-AS1 TSSK4 LINC02106 VSX2 ID3 H2BC12 H2AC12 RPS8 POLR3A LINC01475 MIR5188 MIR3143 H4C8 SNORD60 STUB1 SNORA33 SNHG19 RN7SL390P POU3F2 UBC SNORD100 TRAF7
RNA5SP108 PEX39 VEZF1 SPATA2L RNA5SP383 SNORA74D ZGPAT FCGRT MECOM MAT2A NEUROG2 DCBLD2 RAB40C SNORD101 RN7SL657P FOXD3-AS1 FOXD3 CCN1 CCNL2 MIR10A HOXB4 OSR2 NKX6-1 ARFRP1 MIR6068
LINC00886 RPS12 SOX17 NKX2-3 LINC00412 TRIM28 MRPL20 EIF4G2 SCARNA2 RNU6-1136P MIR222HG LRRN4CL NFE2L3 SMAD3 RNU6-1263P STK3 CLMAT3 RN7SL525P RDH10 HEXB FBXL16 RPLP0 PXN-AS1 NOXO1 GFER
VPS9D1-AS1 DDAH1 LINC00466 SNHG4 ENC1 SNORD36C MIR614 ELP5 CBARP SNORD36A RN7SKP150 BICDL2 CLP1 RPL7 DDX3X SNORD36B HNRNPDL IL11 PHLDA1 ENOPH1 YPEL4 SLC33A2 FAM219B SNORD24 TFAP2A
SSR3 TBL3 H4C9 ZIC2 MSC PSMC3 POLR2E SP8 RPL7A HMGA2 HEXIM1 MED22 LEKR1 SURF2 GSK3A SURF1 BAZ2A KRT15 MZF1 GCN1 CHMP4A TRAF4 CTDNEP1 STX5 RNA5SP117
CCDC26 RNF151 ZNF276 TWIST1 RNU6-1262P DIO2-AS1 MIR619 RPL7L1 SNORA78 SPARC SNHG9 SNORA65 RPS2 MYEOV RHBDL1 VPS9D1 RAB1B SNORD69 KRT19 CNIH2 LINC01985 H2AC21 BOLA1 NAT9 SLC38A12
ELAPOR1 TRDMT1 H2AC20 CFAP276 MIR3128 H2AC6 LINC02166 H2BC4 SYNGR3 H2BC21 RNU4-30P LRATD2 PCAT1 METRN SNORA64 SNORD19B RPL12 LRSAM1 HSPE1 HSPE1-MOB4 MSC-AS1 CIMAP1A MDP1 RPL15 MIR92A1
SNORA10 MIR19B1 SOX2 ANKRD42 MIR20A PCF11 SNORD50B SNORD19 MIR19A MPI ZBTB45 MIR18A RNU6-560P BAX CITED2 SRGAP3 PKM MIR17 TSC22D2 HOXB5 SNHG5 HEXIM2 THUMPD3 GPX4 KLF6
TTC9C MIR130A HNRNPUL2-BSCL2 GAPDH HNRNPUL2 MCL1 ERF LINC00957 QNG1 DKK1 PRKG1-AS1 HM13 RAB26 PDLIM7 MIR6510 RNU6-118P PBRM1 H2AC11 CCT5 ATPSCKMT ZIC5 LINC02268 ANTKMT SLC39A13 RN7SL1
H2BC11 FLT3LG GPT FAAP100 SRSF3 SLC25A22 DMWD UCKL1 HMGN2 RNU6-951P MIR7111 RPL10A INTS6-AS1 SNAP47 SURF6 GPRC5D-AS1 RNU6-927P AP2B1 TECR PPM1G GNG3 EMP1 NDUFB10 CCDC106 BSCL2
SACK1C RNU5E-6P INTS6 PEX12 PANO1 TAL1 ISY1 LINC00554 LINC01391 MIR335 CDKN2A F2R AXL MIR17HG AP1S1 VGLL2 TMEM126A CDKN2B ISY1-RAB43 GATA6-AS1 ISL2 FBXL5 ZBED11 TMEM223 SNORD97
DUSP1 CDKN2B-AS1 ADAMTSL4-AS1 TMSB4X MIR6748 TMEM179B MIR6514 PSME2 TTYH2 GPCPD1 ID2-AS1 ZNHIT2 GATA6 CCN2 MYOZ3 SPRY2 KLC2 SPCS1 PNRC1 VEGFB FKBP2 DNAJC4 NKX2-4 UBB LRRC23
KCTD4 DIO2 DMRTA2 SNORD57 TPM2 SCGB1C1 GNL3 DRC9 NXF1 P2RY11 LMLN SNORD56 RN7SL734P RPS26 MYL12A PSMD13 TMEM167B SNORD86 RNF225 SNORD65 ID2 SNORD73A TLX3 RNF31 TUBA1C
PITX1-AS1 SLC25A10 GGCX VAMP8 UCKL1-AS1 SNORA51 C6orf62 SH3RF2 LINC02869 SOX21 RPL3L RPS6 SACK1C-AS1 PPP1R35 GALE SNORD49A SNORD83B RNA5SP392 SIRT3 EIF6 SNORD110 MIR7-1 POLG2 TM7SF2 TUBA1A
MIR3064 LINC00184 SNORD49B HAND1 MIR30A ZDHHC5 PAX5 TRAPPC4 TPI1 SOX21-AS1 PITX1 GLT8D1 MIR5047 SNORD7 SNORD88B MIR3925 RPS25 SNORD83A ZCWPW1 MIR1292 RPL27 SNHG29 MEPCE ZNF34 IFI35
NKX2-5 PPP1R14B SNORD88A IRX5 AP2M1 TLCD1 SNORD105B FOXL2 SNORA75 TBX15 ACP4 NOP56 ZNF581 FOXL2NB MYOF ARHGEF12 ZNF580 ALDOA SNORD20 EFNA2 RNVU1-2 MESTIT1 CAMK2G SRSF1 SNORD73B
OR2B2 AGBL5-IT1 MIR6850 GAST RPL22L1 CYCS MIR6077 TRPT1 RPL8 CD79A SNORD43 SACK1E RN7SL600P AOC2 TAGLN2 MIR3180-5 CXCL6 EIF3G SNORA25 SPRED1 CDK10 MRPL40 NUDT22 NOP14-AS1 WBP1
SNORA32 SLC75A1 OLMALINC P4HTM IFFO1 SAP18 ITGA3 PKD1 SMAD6 CEP95 NEK8 MOGS SNORD6 ATF4 MMP24OS YIF1A LINC00391 SNORA1 ZBTB3 RNU1-2 BAZ2B CRNDE LHX8 SNORD82 SNORA8
JMJD4 RN7SL395P MRPL53 RPL3 EPIST MIR4754 LYPLA2 RHOT2 C11orf91 MIR4738 SNORD5 MIR4683 ZNF79 SNORD72 UNK SNORA18 MIR1304 HOXB3 TEKTIP1 MRPL49 RN7SL827P HOXB6 SNORD105 MGAT4B RPS5
KITLG MT2A SPHK2 ABCF3 FAU RPL18 PPP4C RNU6-998P CCND1 LINC02560 MIR6797 SNORA40 RNU6ATAC27P FZD8 RPL14 RPS19BP1 MRPL12 SNORD88C H3-3B ARHGEF1 AJUBA PLCB3 IDH3B RPL35A ZNF517
MIR7703 SRRT DDX5 JUN RPS3A RNU1-117P AGBL5-AS1 CCDC140 SQSTM1 LACTB PTOV1-AS2 INAFM2 MMP25 RN7SL336P RPL38 IER5L RN7SL126P ZFAND5 PAX3 HAGHL MIR23A CCDC78 CCDC9B MIR27A RN7SL473P
MIR5702 JUN-DT MIR24-2 LRR1 PPAN LINC01213 SNAPIN CTNS PSMD8 ZNF784 PPAN-P2RY11 U2AF2 ARHGEF39 MIR4487 POLR2G TAF6L PDK2 CLK1 ANKRD65 SHPK ZNF584 ESYT1 RPS29 NHERF1 ZC3H10
GDF15 MIR3615 GARIN5B RN7SKP11 NHLRC4 PIGQ DDX47 AOC3 GOSR2 SPACA6-AS1 SIX1 SLC2A1-DT SNORD4B SPACA6 MIR125A POFUT4 SNORD95 TMEM151A VCP CCDC121 SLC2A1 MIRLET7E CAPZA2 MIR99B INO80B-WBP1
P4HA1 RNU6-950P SNORD42A INO80B GPN1 PTGES3 SSH1 GATD1 CEND1 RPL37 FOXF2-DT SNORD96A TENT5A ARHGAP45 BECN1 BKGD RNVU1-3 DDIT4 RN7SL585P SNHG30 CHCHD1 MIR4516 TRPV2 F3 NR1D2
MIR6875 RNA5SP115 C19orf48P RNU6-809P KRT8 KRT18 SLC18B1 CCNL1 RACK1 DDIT4-AS1 MIR6728 MOV10 SNORD4A HIRA EMC9 TUBB4B MIR4653 TRIP6 MOB4 CA9 MEST CIMIP1 MIR1208 CAPN2 HOXD12
HOXD11 HOXD10 HOXD9 CDC42EP1 FLNA EMD RPL10 MIR4749 RN7SKP16 CDC6 SALRNA1 ZNF629 NKIRAS1 GJD4 STAC KIF27 C22orf39 SNORA70 JTB SCARNA9 HAUS4 FRMD8 BST1 HOXB-AS2 NUDCD2
DAO MIR4707 HMMR FANCG DNAJA1 SMARCC2 APTX RPL41 H1-6 ENTPD3-AS1 MT1E FANCE FLNC-AS1 SNORA59A HOXD8 MYL12B ITGB6 ATP6V1F RASGRP4 ANGPTL6 MIR3189 MTIF2 GALK1 MIR5689HG CCNG1
HFE HSPD1 NOP53 ZSWIM8 H4C3 ZNF619 LGALS2 MIR3605 GYS1 MIR4768 THBS1 TLCD5 RUVBL2 ZNF837 LUCAT1 LINC00518 MIR639 NAGLU RN7SL22P CIMIP2A GIPC1 TBC1D17 UFSP1 MIR8085 DNAJB1
SYF2 ID4 PTPRB MIR920 BCL3 NFS1 RNU4-90P SNORD42B ROMO1 LINC02003 TTC31 HSD17B1 SPACA4 SFPQ HOXD13 COX7C IER5 RNU6-702P CCDC142 PLCD3 ZNF512B PLAC9 CNN3 CTRB1 PTOV1-AS1
NUDT13 PNKP IFIT2 SNORA3B AKT1S1 RAB13 AKIRIN2 MIR6786 TMEM277P SLC39A1 SNORA3A FBXL18 SLC25A26 CFAP119 HCN2 OST4 NRAV NDUFV2 PCBP2 MIR647 MYH9 CREB3L4 ACBD4 TMEM278 RPL34
ENO1-AS1 PTOV1 TRIM52 RPL23A RPL34-DT RNA5SP146 TRIM52-AS1 MIR6751 STPG3 NOP2 SPRY1 ZNF526 RPL27A RN7SL34P ENO1 LINC00513 LINC02478 DEDD2 SP2 GAPT RNA5SP442 MIR6852 KRT13 PHLDB2 RNF40
SNF8 PCIF1 CARD6 MIR6827 EVA1B SV2A KAT8 MDS2 MIR5010 RPS27 LINC02454 SYNCRIP STPG3-AS1 MIR1914 SNORD23 RN7SL39P KIF2C EOMES TFPI CTNNAL1 HNRNPK POLDIP3 RMI1 RNU12 PLSCR3
AGBL5 TNK1 RAB34 NELFB MIR6737 OSTC LINC02915 RNU6ATAC3P MAB21L2 A3GALT2 LPIN2 TLCD3B ZNF598 HSPA5 MELTF-AS1 CD44-AS1 SLC37A4 NPW SOX5-AS1 KCMF1 HOXB-AS3 MIR31HG SEPTIN1 LRRC25 CIC
CENATAC CCL2 BAG3 RN7SL320P GABPB1-IT1 GABPB1-AS1 PIP5KL1 MCM8-AS1 CRLS1 BAG2 ADARB1 RPS19 SF3B6 FAM228B LINC02585 ZNF654 PTS JUND MIR3188 PF4V1 GABPB1 CYB5D1 LINC00974 ACTN4 IDI1
LINC01004 KIAA0753 MCOLN1 WDR37 NDUFA7 MBD3 TFAP2B TXNDC17 RPS28 SHB MIR181A2HG UGP2 NCOA7 CRTC2 RHOC MIR4647 MIR5689 FEZF1-AS1 SLC34A3 SNORD104 SNORA50C RNU4-2 PRR7-AS1 SNHG25 BIRC2
RNU5E-4P RNU4-1 MIR181A1HG PRR35 RNU5E-1 LINC00563 KMT2E CELSR3 RNU6-431P OLIG3 SNORD3B-2 ARRDC3 KMT2E-AS1 NINJ1 RARA APOLD1 SNORD3B-1 LRRFIP2 SP3 TGM2 LINC02098 GTF2A1 ZNF771 BSG HNRNPH3
PRR13 SPAG4 ABCC5-AS1 CARS2 ING1 CORT ATRIP GADD45B SDR42E1 UCHL1-DT LINC01204 MT1M RPL23 SNORD54 RHOF F2RL1 MIR4652 DBP ERBIN ENO3 DNLZ UCHL1 RPS20 CERNA3 VPS28
HOXD3 CLDN11 FOXC1 SLC5A3 RHOB TLE3 ARRDC3-AS1 RNU5D-1 SNORA21 SPSB2 HIF1A-AS2 SLC35B2 SNAP47-AS1 ZNF814 RNU4-50P PHGR1 RN7SKP85 GRAMD2A LINC01089 SNORA44 SNORA61 SNORD99 PPFIA2-AS1 PCBP2-OT1 TUBA1B
MRPS6 PFN1 PBLD ADGRG6 BCKDK RECQL5 C1R SNORA9 ZFP36L2 PSME3 FSTL3 TMEM88 SLC7A11-AS1 SETD1B PLCE1 SNORD68 CHTOP SNORD58B SNORD58A SNORD58C PSAP SAP30BP HOXD-AS2 RPL17-C18orf32 SLC13A3
RNU6-312P RPL13 RPL17 SNORA21B ALKBH6 MIR1539 LINC01591 PTPN23 EGLN1 RNU1-108P FOXCUT SNORA68 USF2 C18orf32 KLF5 SNHG15 FOXO3 TMEM256-PLSCR3 TAF12 TAF12-DT RNU11 FBXW9 SNORA17A TMEM256 MAZ
PRRT2 SNHG7 RPS15 TOB1-AS1 MRNIP TP53RK LINC01126 GPX8 C12orf57 RNU7-1 SOX9 E2F2 RBM15B MIR6781 LINC00963 LTBP2 PABPN1 ILF2 HDAC10 C2orf68 RASL11B VAMP5 GTF3C2-AS1 LAMC1 SYNE4
USP5 KRABD2 NLGN2 TUBGCP6 MANF PITHD1 SNORA48 SNORD10 SNORA67 CD68 CDCA3 ERCC5 RPL26 SNHG12 MIR4293 EVX2 RNU7-38P RNU6-304P FAM174B RNU6-968P SNORD2 MIR1248 SNORA81 SNORA63 SNORA4
RGS4 EBF2 LINC02084 LBH SYVN1 ELOA-AS1 EIF4A1 DPP9 C8orf58 CCAR2 PHLDA3 AMDHD2 TAF10 PRR7 RN7SKP52 LINC00472 RNU2-4P SURF4 DPF2 ANKMY2
